Acute migraine
Homo sapiens, DisGeNET, all sources

UMLS: C1740836
Class: Disease or Syndrome

Score below 0.1, mostly text-mined (8):
- CALCA (calcitonin related polypeptide alpha)
- AVP (arginine vasopressin)
- MT-CO2 (mitochondrially encoded cytochrome c oxidase II)
- PTGS2 (prostaglandin-endoperoxide synthase 2)
- PTX3 (pentraxin 3)
- S100A12 (S100 calcium binding protein A12)
- CD274 (CD274 molecule)
- MTCO2P12 (MT-CO2 pseudogene 12)
